Drugs and their targets in the Therapeutic Target Database (DSigDB)
Organism: Homo sapiens

Zaragozic acid D: inhibitor of FDFT1
CHEMBL449619: inhibitor of FDFT1
ER-119884: inhibitor of FDFT1
Zaragozic acid D2: inhibitor of FDFT1
Zaragozic acid B: inhibitor of FDFT1
CHEMBL478981: inhibitor of FDFT1
Lapaquistat acetate: inhibitor of FDFT1; drug s of FDFT1
CHEMBL453439: inhibitor of FDFT1
CHEMBL351151: inhibitor of FDFT1
DNC000020: inhibitor of FDFT1
CHEMBL445618: inhibitor of FDFT1
CHEMBL414849: inhibitor of FDPS
Farnesylpyrophosphate: inhibitor of FDPS
CHEMBL446734: inhibitor of FDPS
Incadronate: inhibitor of FDPS
3-methylbut-3-enyl diphosphate: inhibitor of FDPS
CHEMBL261432: inhibitor of FDPS
pamidronate: inhibitor of FDPS; drug s of FDPS
CHEMBL457423: inhibitor of FDPS
CHEMBL55371: inhibitor of FDPS
DMAPP: inhibitor of FDPS
CHEMBL452354: inhibitor of FDPS
NE-10575: inhibitor of FDPS
CHEMBL293522: inhibitor of FDPS
Minodronic acid: inhibitor of FDPS
CHEMBL405827: inhibitor of FDPS
Risedronate: inhibitor of FDPS; drug s of FDPS
Neridronic acid: inhibitor of FDPS
Phosphonic acid, (1-hydroxyheptylidene)bis-: inhibitor of FDPS
CHEMBL260601: inhibitor of FDPS
Piridronic acid: inhibitor of FDPS
CHEMBL407221: inhibitor of FDPS
Ibandronic Acid: inhibitor of FDPS; drug s of FDPS
ISOPENTYL PYROPHOSPHATE: inhibitor of FDPS
CHEMBL457069: inhibitor of FDPS
CHEMBL457424: inhibitor of FDPS
CHEMBL504429: inhibitor of FDPS
CHEMBL406087: inhibitor of FDPS
geranyl-diphosphate: inhibitor of FDPS
Cimadronate: inhibitor of FDPS
